# guanylyltransferase activity

Organism: Escherichia coli K-12
Source: Gene Ontology annotations
Aspect: molecular function
Evidence codes: IEA electronic annotation

Catalysis of the transfer of a guanylyl group to an acceptor.

Genes annotated directly (1):
- mobA (molybdenum cofactor guanylyltransferase): enables, IEA

Further genes annotated to more specific terms (2):
- cobU (cobinamide-P guanylyltransferase/cobinamide kinase)
- cpsB (mannose-1-phosphate guanylyltransferase)

Identifier: GO:0070568
Parent terms: is a nucleotidyltransferase activity
Child terms with annotated genes: mannose-1-phosphate guanylyltransferase (GTP) activity (1); cobinamide phosphate guanylyltransferase activity (1); molybdenum cofactor guanylyltransferase activity (1)
